Organism: Homo sapiens
Source: Harmonizome

hydroxymethylglutaryl-coa lyase activity: HMGCL, HMGCLL1
  Catalysis of the reaction: (S)-3-hydroxy-3-methylglutaryl-CoA = acetoacetate + acetyl-CoA. (Gene Ontology, GO_0004419)
secretin receptor activity: SCTR
  Combining with secretin to initiate a change in cell activity. (Gene Ontology, GO_0015055)
3-dehydrosphinganine reductase activity: KDSR
  Catalysis of the reaction: NADP(+) + sphinganine = 3-dehydrosphinganine + H(+) + NADPH. (Gene Ontology, GO_0047560)
tripeptidyl-peptidase activity: ACE, TPP1, TPP2
  Catalysis of the release of an N-terminal tripeptide from a polypeptide. (Gene Ontology, GO_0008240)
adp-ribose diphosphatase activity: ADPRM, NUDT14, NUDT5, NUDT9, TRPM2
  Catalysis of the reaction: ADP-ribose + H2O = AMP + D-ribose 5-phosphate. (Gene Ontology, GO_0047631)
cocaine binding: SLC6A4
  Interacting selectively and non-covalently with cocaine (2-beta-carbomethoxy-3-beta-benzoxytropane), an alkaloid obtained from dried leaves of the South American shrub Erythroxylon coca or by chemical synthesis. (Gene Ontology, GO_0019811)
alkenylglycerophosphoethanolamine hydrolase activity: TMEM86B
  Catalysis of the reaction: H2O + 1-(1-alkenyl)-sn-glycero-3-phosphoethanolamine = sn-glycero-3-phosphoethanolamine + an aldehyde. (Gene Ontology, GO_0047409)
protein n-acetylglucosaminyltransferase activity: B3GNT8, EOGT, OGT
  Catalysis of the reaction: UDP-N-acetyl-D-glucosamine + protein = UDP + 4-N-(N-acetyl-D-glucosaminyl)-protein. (Gene Ontology, GO_0016262)
atp:3'-cytidine-cytidine-trna adenylyltransferase activity: TRNT1
  Catalysis of the reaction: a tRNA with a 3' CC end + ATP = a tRNA with a 3' CCA end + diphosphate. (Gene Ontology, GO_0052929)
galactosylgalactosylglucosylceramide beta-d-acetylgalactosaminyltransferase activity: B3GALNT1
  Catalysis of the reaction: UDP-N-acetyl-D-galactosamine + alpha-D-galactosyl-(1->4)-beta-D-galactosyl-(1->4)-beta-D-glucosylceramide = UDP + beta-N-acetyl-D-galactosaminyl-(1->3)-alpha-D-galactosyl-(1->4)-beta-D-galactosyl-(1->4)-beta-D-glucosylceramide. (Gene Ontology, GO_0047273)
sodium:chloride symporter activity: SLC12A3
  Catalysis of the transfer of a solute or solutes from one side of a membrane to the other according to the reaction: Na+(out) + Cl-(out) = Na+(in) + Cl-(in). (Gene Ontology, GO_0015378)
nadphx epimerase activity: NAXE
  Catalysis of the reaction: (R)-NADPHX = (S)-NADPHX. (Gene Ontology, GO_0052857)
phosphoribosylformylglycinamidine cyclo-ligase activity: GART
  Catalysis of the reaction: 2-(formamido)-N(1)-(5-phospho-D-ribosyl)acetamidine + ATP = 5-amino-1-(5-phospho-D-ribosyl)imidazole + ADP + 2 H(+) + phosphate. (Gene Ontology, GO_0004641)
gamma-aminobutyric acid:proton symporter activity: SLC32A1
  Catalysis of the transfer of a solute or solutes from one side of a membrane to the other according to the reaction: gamma-aminobutyric acid(out) + H+(out) = gamma-aminobutyric acid(in) + H+(in). (Gene Ontology, GO_0015495)
globoside alpha-n-acetylgalactosaminyltransferase activity: GBGT1
  Catalysis of the reaction: N-acetyl-D-galactosaminyl-(1,3)-D-galactosyl-(1,4)-D-galactosyl-(1,4)-D-glucosylceramide + UDP-N-acetylgalactosamine = N-acetyl-D-galactosaminyl-N-acetyl-D-galactosaminyl-(1,3)-D-galactosyl-(1,4)-D-galactosyl-(1,4)-D-glucosylceramide + UDP. (Gene Ontology, GO_0047277)
deoxycytidine deaminase activity: APOBEC3B, APOBEC3G
  Catalysis of the reaction: deoxycytidine + H2O = deoxyuridine + NH3. (Gene Ontology, GO_0047844)
beta-2 adrenergic receptor binding: GNAS, NEDD4, PDE4D, NHERF1
  Interacting selectively and non-covalently with a beta-2 adrenergic receptor. (Gene Ontology, GO_0031698)
monophenol monooxygenase activity: TYR
  Catalysis of the reaction: L-tyrosine + L-DOPA + O2 = L-DOPA + DOPAquinone + H2O. (Gene Ontology, GO_0004503)
2-alkenal reductase [nad(p)] activity: PTGR1
interleukin-28 receptor binding: IFNL1
  Interacting selectively and non-covalently with the interleukin-28 receptor. (Gene Ontology, GO_0032003)
glycine n-choloyltransferase activity: BAAT
  Catalysis of the reaction: choloyl-CoA + glycine = CoA + glycocholate. (Gene Ontology, GO_0047963)
molybdopterin synthase activity: MOCS2
  Catalysis of the conversion of precursor Z to molybdopterin, the final step in molybdopterin biosynthesis. (Gene Ontology, GO_0030366)
beta-carotene 15,15'-monooxygenase activity: BCO1
  Catalysis of the reaction: beta-carotene + O(2) = 2 retinal. (Gene Ontology, GO_0003834)
cholesterol o-acyltransferase activity: SOAT1, SOAT2
  Catalysis of the reaction: acyl-CoA + cholesterol = a cholesterol ester + CoA. (Gene Ontology, GO_0034736)
long-chain-alcohol oxidase activity: ALDH3A2
  Catalysis of the reaction: 2 long-chain alcohol + O2 = 2 long-chain aldehyde + 2 H2O. (Gene Ontology, GO_0046577)
s-methyl-5-thioribose-1-phosphate isomerase activity: EIF2B1, EIF2B2, EIF2B4, MRI1
  Catalysis of the reaction: S-methyl-5-thio-alpha-D-ribose 1-phosphate = S-methyl-5-thio-D-ribulose 1-phosphate. (Gene Ontology, GO_0046523)
sulfate adenylyltransferase activity: PAPSS1, PAPSS2
  Catalysis of the transfer of an adenylyl group from an adenosine nucleotide (ATP or ADP) to sulfate, forming adenylylsulfate. (Gene Ontology, GO_0004779)
homogentisate 1,2-dioxygenase activity: HGD
  Catalysis of the reaction: homogentisate + O(2) = 4-maleylacetoacetate + H(+). (Gene Ontology, GO_0004411)
epoxide hydrolase activity: AKR7A2, EPHX1, EPHX2, LTA4H, RNPEP
  Catalysis of the reaction: an epoxide + H2O = a glycol. (Gene Ontology, GO_0004301)
somatostatin receptor activity: SSTR1, SSTR2, SSTR3, SSTR4, SSTR5
  Combining with somatostatin to initiate a change in cell activity. Somatostatin is a peptide hormone that regulates the endocrine system by signaling via G-protein coupled somatostatin receptors. Somatostatin has two active forms produced by proteolytic cleavage: a 14 amino acid peptide (SST-14) and a 28 amino acid peptide (SST-28). (Gene Ontology, GO_0004994)

Collection: GO Molecular Function Annotations 2015
